Disease: non-syndromic X-linked intellectual disability
Species: Mus musculus
Database: Rat Genome Database disease ontology annotations
Description: A non-syndromic intellectual disability characterized by a X-linked inheritance pattern.
Identifier: DOID:0050776
Synonyms: X-linked non-specific mental retardation
Parent terms: is a non-syndromic intellectual disability; is a X-Linked Intellectual Developmental Disorders
Child terms with annotated genes: non-syndromic X-linked intellectual developmental disorder 111 (2); non-syndromic X-linked intellectual disability 106 (1); non-syndromic X-linked intellectual disability 104 (1); non-syndromic X-linked intellectual disability 19 (1); non-syndromic X-linked intellectual disability 103 (1); non-syndromic X-linked intellectual disability ARX-related (1); non-syndromic X-linked intellectual disability 21 (1); non-syndromic X-linked intellectual disability 58 (1); non-syndromic X-linked intellectual disability 99 (1); non-syndromic X-linked intellectual disability 50 (1); non-syndromic X-linked intellectual disability 81 (1); non-syndromic X-linked intellectual disability 9 (1); non-syndromic X-linked intellectual disability 96 (1); non-syndromic X-linked intellectual disability 105 (1); chromosome Xp11.22 duplication syndrome (1); non-syndromic X-linked intellectual disability 1 (2); non-syndromic X-linked intellectual disability 100 (1); non-syndromic X-linked intellectual disability 90 (1); non-syndromic X-linked intellectual disability 91 (1); non-syndromic X-linked intellectual disability 98 (1); non-syndromic X-linked intellectual disability 93 (1); non-syndromic X-linked intellectual disability 97 (1); non-syndromic X-linked intellectual disability 101 (1); non-syndromic X-linked intellectual disability 63 (1); non-syndromic X-linked intellectual disability 30 (1); non-syndromic X-linked intellectual disability 107 (1); non-syndromic X-linked intellectual disability 46 (1); non-syndromic X-linked intellectual disability 41 (1); non-syndromic X-linked intellectual disability 72 (1); Non-syndromic X-linked intellectual developmental disorder 114 (1)
Evidence codes: IAGP association of genotype and phenotype; ISO sequence orthology

Genes annotated directly (10):
- Aff2 (AF4/FMR2 family, member 2): ISO from ClinVar PMID:25741868
- Clcn4 (chloride channel, voltage-sensitive 4): ISO from ClinVar PMID:25741868
- Dlg3 (discs large MAGUK scaffold protein 3): IAGP from MouseDO
- Fgd1 (FYVE, RhoGEF and PH domain containing 1): ISO PMID:11940089
- Gdi1 (GDP dissociation inhibitor 1): IAGP from MouseDO; ISO PMID:9620768; ISO PMID:9668174
- Iqsec2 (IQ motif and Sec7 domain 2): IAGP from MouseDO
- Mecp2 (methyl CpG binding protein 2): ISO from ClinVar PMID:15351775
- Ptchd1 (patched domain containing 1): ISO from ClinVar PMID:25131214
- Rlim (ring finger protein, LIM domain interacting): ISO from ClinVar PMID:25644381
- Smarca1 (SNF2 related chromatin remodeling ATPase 1): ISO from ClinVar PMID:25741868

Further genes annotated to more specific terms (28):
- Acsl4 (acyl-CoA synthetase long-chain family member 4)
- Arhgef6 (Rac/Cdc42 guanine nucleotide exchange factor 6)
- Arx (aristaless related homeobox)
- Brwd3 (bromodomain and WD repeat domain containing 3)
- Frmpd4 (FERM and PDZ domain containing 4)
- Ftsj1 (FtsJ RNA 2'-O-methyltransferase 1)
- Huwe1 (HECT, UBA and WWE domain containing 1)
- Il1rapl1 (interleukin 1 receptor accessory protein-like 1)
- Kif4 (kinesin family member 4)
- Klhl15 (kelch-like 15)
- Mid2 (midline 2)
- Nexmif (neurite extension and migration factor)
- Ogt (O-linked N-acetylglucosamine (GlcNAc) transferase (UDP-N-acetylglucosamine:polypeptide-N-acetylglucosaminyl transferase))
- Pak3 (p21 (RAC1) activated kinase 3)
- Rab39b (RAB39B, member RAS oncogene family)
- Rps6ka3 (ribosomal protein S6 kinase A3)
- Slitrk2 (SLIT and NTRK-like family, member 2)
- Smc1a (structural maintenance of chromosomes 1A)
- Spta1 (spectrin alpha, erythrocytic 1)
- Srpk3 (serine/arginine-rich protein specific kinase 3)
- Steep1 (STING1 ER exit protein 1)
- Syn1 (synapsin I)
- Syp (synaptophysin)
- Tspan7 (tetraspanin 7)
- Usp27x (ubiquitin specific peptidase 27, X chromosome)
- Usp9x (ubiquitin specific peptidase 9, X chromosome)
- Zdhhc15 (zinc finger, DHHC domain containing 15)
- Zfp711 (zinc finger protein 711)
